Disease: chromosomal disease
Species: Xenopus tropicalis
Database: Alliance of Genome Resources disease annotations
Description: A genetic disease that has material basis in extra, missing, or re-arranged chromosomes.
Identifier: DOID:0080014
Synonyms: Autosomal Chromosome Disorder; autosomal chromosome disorders; Chromosomal Disorder; chromosomal disorders; Chromosome Abnormality Disorder; Chromosome Abnormality Disorders
Parent terms: is a genetic disease; is a Congenital Abnormalities
Child terms with annotated genes: chromosomal duplication syndrome (59); autosomal dominant intellectual developmental disorder type FRA12A (1); mosaic variegated aneuploidy syndrome (7); Sotos syndrome (3); deafness, dystonia, and cerebral hypomyelination (1); Cornelia de Lange syndrome (9); Prader-Willi syndrome (7); Silver-Russell syndrome (4); branchiootorenal syndrome (7); Angelman syndrome (3); holoprosencephaly (21); Beckwith-Wiedemann syndrome (3); Sex Chromosome Disorders (21); Chromosome Deletion (175)
Further genes annotated only to more specific terms: 308
Evidence codes: IEA electronic annotation

Associated genes (1):
- shank3 (SH3 and multiple ankyrin repeat domains 3): implicated via orthology, IEA based on SHANK3 (Hsa)
